# eating behavior

Organism: Mus musculus
Source: Gene Ontology annotations
Aspect: biological process
Evidence codes: IBA biological aspect of ancestor; IDA direct assay; IEA electronic annotation; IGI genetic interaction; IMP mutant phenotype; ISO sequence orthology

The specific behavior of an organism relating to the intake of food, any substance (usually solid) that can be metabolized by an organism to give energy and build tissue.

Genes annotated directly (15):
- Uchl3 (ubiquitin carboxyl-terminal esterase L3 (ubiquitin thiolesterase)): acts upstream of or within, IGI with Uchl1 PMID:11555633
- Cck (cholecystokinin): acts upstream of or within, IDA PMID:15374756 | involved in, ISO
- Bbs12 (Bardet-Biedl syndrome 12): acts upstream of or within, IMP PMID:22958920
- Lep (leptin): acts upstream of or within, IGI with Th PMID:10802666
- Hcrt (hypocretin): involved in, IBA; ISO; IEA
- Tmem18 (transmembrane protein 18): acts upstream of or within, IMP PMID:28811369
- Th (tyrosine hydroxylase): acts upstream of or within, IGI with Lep PMID:10802666; IMP PMID:11430814; IGI with Adra2a PMID:12538862; IMP PMID:15374756
- Pyy (peptide YY): acts upstream of or within, IDA PMID:15374756
- Adora2a (adenosine A2a receptor): acts upstream of or within, IGI with Th PMID:12538862 | involved in, ISO; IEA
- Bbip1 (BBSome interacting protein 1): acts upstream of or within, IMP PMID:24316073
- Uchl1 (ubiquitin carboxy-terminal hydrolase L1): acts upstream of or within, IGI with Uchl3 PMID:11555633
- Prlh (prolactin releasing hormone): acts upstream of or within, IMP PMID:19033672
- Stat3 (signal transducer and activator of transcription 3): acts upstream of or within, IMP PMID:15070774
- Atp8a2 (ATPase, aminophospholipid transporter-like, class I, type 8A, member 2): acts upstream of or within, IMP PMID:1634998
- Bsx (brain specific homeobox): acts upstream of or within, IMP PMID:17550780 | involved in, IBA

Genes annotated directly: involved in, ISO (12):
Aoc3 Ace Adrb3 Oprl1 Oprm1 Cckar Oxtr Lepr Cd36 Drd1 Npsr1 Hrh3

Genes annotated directly: involved in, ISO; IEA (11):
- Npy5r (neuropeptide Y receptor Y5)
- Nmu (neuromedin U)
- Oxt (oxytocin)
- Cpt1a (carnitine palmitoyltransferase 1a, liver)
- Tacr1 (tachykinin receptor 1)
- Oprk1 (opioid receptor, kappa 1)
- Oprd1 (opioid receptor, delta 1)
- Trh (thyrotropin releasing hormone)
- Agrp (agouti related neuropeptide)
- P2ry1 (purinergic receptor P2Y, G-protein coupled 1)
- Iapp (islet amyloid polypeptide)

Further genes annotated to more specific terms (9):
Fabp1, Rmi1, Col6a1, Cntn2, Gdf15, Guca2b, C1qtnf4, Nmur2, Gfral

Identifier: GO:0042755
Synonyms: eating behaviour
Parent terms: is a feeding behavior
Child terms with annotated genes: reduction of food intake in response to dietary excess (11)
